# Osteoporotic Fractures

Organism: Rattus norvegicus
Source: Rat Genome Database disease ontology annotations
Evidence codes: IDA direct assay; IEP expression pattern; ISO sequence orthology

Breaks in bones resulting from low bone mass and microarchitectural deterioration characteristic of OSTEOPOROSIS.

Genes annotated directly (6):
- Esr2 (estrogen receptor 2): IEP PMID:25085540; ISO PMID:16777502; ISO PMID:16939403
- Esr1 (estrogen receptor 1): IEP PMID:25085540; ISO PMID:22807154
- Gh1 (growth hormone 1): treatment, ISO PMID:11834155
- Igf1 (insulin-like growth factor 1): ISO PMID:16939403 | susceptibility, ISO PMID:10752709 | treatment, IDA PMID:11834155
- Ar (androgen receptor): susceptibility, ISO PMID:14667136
- Fgf23 (fibroblast growth factor 23): ISO PMID:20928885

Identifier: DOID:9007181
Synonyms: Osteoporotic Fracture
Parent terms: is a Bone Fractures
